microRNA set: exon-exon junction complex binding (GO:1990448)
Species: Homo sapiens
Database: miEAA, GO Annotations indirect mature

microRNAs (37):
hsa-miR-1277-5p, hsa-miR-1283, hsa-miR-187-5p, hsa-miR-192-5p, hsa-miR-215-5p, hsa-miR-221-3p, hsa-miR-222-3p, hsa-miR-3156-3p, hsa-miR-3189-5p, hsa-miR-329-3p, hsa-miR-362-3p, hsa-miR-374b-3p, hsa-miR-3912-3p, hsa-miR-3941, hsa-miR-4301, hsa-miR-4323, hsa-miR-4511, hsa-miR-4643, hsa-miR-466, hsa-miR-4668-3p, hsa-miR-4672, hsa-miR-4690-3p, hsa-miR-4773, hsa-miR-4789-3p, hsa-miR-5089-3p,
hsa-miR-548b-3p, hsa-miR-548c-3p, hsa-miR-548v, hsa-miR-5682, hsa-miR-5685, hsa-miR-5689, hsa-miR-585-5p, hsa-miR-603, hsa-miR-605-5p, hsa-miR-8485, hsa-miR-889-3p, hsa-miR-92a-3p
